GO term: positive regulation of iron ion transport
Species: Saccharomyces cerevisiae S288C
Database: Gene Ontology annotations
Description: Any process that activates or increases the frequency, rate or extent of the directed movement of iron ions into, out of or within a cell, or between cells, by means of some agent such as a transporter or pore.
Identifier: GO:0034758
Synonyms: positive regulation of iron transport; up regulation of iron ion transport; up-regulation of iron ion transport; upregulation of iron ion transport
Parent terms: is a regulation of iron ion transport; is a positive regulation of monoatomic ion transport
Regulates: positively regulates iron ion transport
Aspect: biological process
Evidence codes: IMP mutant phenotype

Genes annotated directly (1):
- AFT1 (DNA-binding transcription factor AFT1): involved in, IMP PMID:7720713
